TRIM40
Homo sapiens, Harmonizome dataset Pathway Commons Protein-Protein Interactions

tripartite motif containing 40. This gene encodes a member of the tripartite motif (TRIM) protein family. The encoded protein may play a role as a negative regulator against inflammation and carcinogenesis in the gastrointestinal tract. Alternatively spliced transcript variants that encode different protein isoforms have been described. [provided by RefSeq, Feb 2014] (NCBI Entrez Gene Database, 135644)

Link: http://www.ncbi.nlm.nih.gov/gene/135644
Set type: interacting protein
Association: protein-protein associations from low-throughput or high-throughput protein-protein interaction data
Measurement: association by data aggregation

Genes (7):
APP, BECN1, CHUK, IKBKB, IKBKG, LGR4, NEDD8
